Disease: Polypoidal Choroidal Vasculopathy
Species: Rattus norvegicus
Database: Rat Genome Database disease ontology annotations
Description: A slow-growing, complex form of choroidal neovascularization which eventually causes subretinal hemorrhage and pigment epithelial detachment.
Identifier: DOID:9008537
Synonyms: idiopathic polypoidal choroidal vasculopathy; IPCV; PCV; polypoidal choroidal neovascularization; polypoidal CNV
Parent terms: is a Choroidal Neovascularization
Evidence codes: ISO sequence orthology

Genes annotated directly (9):
- C2 (complement C2): susceptibility, ISO PMID:22232432
- Cfb (complement factor B): susceptibility, ISO PMID:22232432
- Cfh (complement factor H): susceptibility, ISO PMID:18515590
- Crp (C-reactive protein): ISO PMID:17400294
- Eln (elastin): susceptibility, ISO PMID:18326737
- Htra1 (HtrA serine peptidase 1): ISO PMID:21844367 | susceptibility, ISO PMID:23326481
- Mmp2 (matrix metallopeptidase 2): ISO PMID:23559867
- Mmp9 (matrix metallopeptidase 9): ISO PMID:23559867
- Vegfa (vascular endothelial growth factor A): susceptibility, ISO PMID:22307775

Shown not to apply (2):
- Eln : no association, ISO PMID:21391811
- Cfh : no association, ISO PMID:18515590
